Organism: Candida albicans SC5314
Source: Candida Genome Database phenotype annotations

Genes whose perturbation gives this phenotype (4):
- GPR1 (Gpr1p): null, homozygous diploid, classical genetics, 37 degree C exponentially growing cells do not normally make significant amounts of trhalose PMID:22952228
- CAP1 (DNA-binding transcription factor): null, homozygous diploid, classical genetics PMID:20608985; null, homozygous diploid, classical genetics PMID:18310903
- MCA1 (Ca(2+)-dependent cysteine protease): null, homozygous diploid, classical genetics, upon H2O2 treatment PMID:19049890
- HOG1 (mitogen-activated protein kinase): null, homozygous diploid, classical genetics PMID:20608985

Phenotype: chemical compound accumulation: increased (trehalose)
Parent terms: is a chemical compound accumulation: increased
